sequestering of BMP from receptor via BMP binding (GO:0038098)
Homo sapiens, miEAA, GO Annotations indirect mature

microRNAs (110):
hsa-let-7a-3p hsa-let-7b-3p hsa-let-7f-1-3p hsa-miR-1-3p hsa-miR-100-3p hsa-miR-106a-5p hsa-miR-106b-5p hsa-miR-1199-3p hsa-miR-1207-3p hsa-miR-124-3p hsa-miR-1249-5p hsa-miR-1273h-5p hsa-miR-1301-3p hsa-miR-1321 hsa-miR-1343-5p hsa-miR-149-3p hsa-miR-17-5p hsa-miR-1827 hsa-miR-188-5p hsa-miR-1910-3p hsa-miR-203a-3p hsa-miR-20a-5p hsa-miR-20b-5p hsa-miR-211-3p hsa-miR-2110
hsa-miR-26b-5p hsa-miR-27a-5p hsa-miR-300 hsa-miR-30b-3p hsa-miR-3150a-3p hsa-miR-3175 hsa-miR-3192-5p hsa-miR-3612 hsa-miR-3616-3p hsa-miR-3689a-3p hsa-miR-3689b-3p hsa-miR-3689c hsa-miR-381-3p hsa-miR-3944-5p hsa-miR-3960 hsa-miR-4270 hsa-miR-4300 hsa-miR-4441 hsa-miR-4467 hsa-miR-450a-2-3p hsa-miR-4510 hsa-miR-4514 hsa-miR-4633-3p hsa-miR-4659a-3p hsa-miR-4659b-3p
hsa-miR-4660 hsa-miR-4666a-3p hsa-miR-4670-5p hsa-miR-4692 hsa-miR-4695-5p hsa-miR-4716-3p hsa-miR-4728-5p hsa-miR-4739 hsa-miR-4756-5p hsa-miR-4778-3p hsa-miR-4779 hsa-miR-500b-3p hsa-miR-503-5p hsa-miR-5047 hsa-miR-511-3p hsa-miR-519a-3p hsa-miR-519b-3p hsa-miR-519c-3p hsa-miR-519d-3p hsa-miR-526b-3p hsa-miR-5591-5p hsa-miR-603 hsa-miR-6072 hsa-miR-6127 hsa-miR-6129
hsa-miR-6130 hsa-miR-6133 hsa-miR-650 hsa-miR-6500-5p hsa-miR-6511a-5p hsa-miR-6726-5p hsa-miR-6740-5p hsa-miR-6754-5p hsa-miR-6760-5p hsa-miR-6763-5p hsa-miR-6779-5p hsa-miR-6780a-5p hsa-miR-6785-5p hsa-miR-6794-5p hsa-miR-6797-5p hsa-miR-6799-5p hsa-miR-6808-5p hsa-miR-6810-5p hsa-miR-6825-5p hsa-miR-6857-5p hsa-miR-6883-5p hsa-miR-6891-3p hsa-miR-6891-5p hsa-miR-6893-5p hsa-miR-7-5p
hsa-miR-7106-5p hsa-miR-765 hsa-miR-7845-5p hsa-miR-8072 hsa-miR-8485 hsa-miR-920 hsa-miR-93-5p hsa-miR-939-5p hsa-miR-940 hsa-miR-98-3p
